GO term: leukotriene receptor activity
Species: Rattus norvegicus
Database: Gene Ontology annotations
Description: Combining with a leukotriene to initiate a change in cell activity. Leukotrienes are pharmacologically active substances with a set of three conjugated double bonds; some contain a peptide group based on cysteine.
Identifier: GO:0004974
Parent terms: is a icosanoid receptor activity
Child terms with annotated genes: cysteinyl leukotriene receptor activity (2); leukotriene B4 receptor activity (2)
Aspect: molecular function
Evidence codes: IDA direct assay; IEA electronic annotation; ISO sequence orthology

Genes annotated directly (4):
- Ltb4r2 (leukotriene B4 receptor 2): enables, IEA
- Cysltr1 (cysteinyl leukotriene receptor 1): enables, IDA PMID:12418588; IEA; ISO
- Cysltr2 (cysteinyl leukotriene receptor 2): enables, IEA
- Ltb4r (leukotriene B4 receptor): enables, IDA PMID:10471406; IEA
